Organism: Bos taurus
Source: Gene Ontology annotations
Aspect: biological process
Evidence codes: IBA biological aspect of ancestor; IEA electronic annotation; ISA sequence alignment

Genes annotated directly (3):
- JAG1 (jagged canonical Notch ligand 1): involved in, IEA
- KCNMA1 (potassium calcium-activated channel subfamily M alpha 1): involved in, ISA PMID:8973172
- MYO6 (myosin VI): involved in, IBA

Further genes annotated to more specific terms (8):
KCNQ1, MYO3B, PAFAH1B1, PLS1, SLC4A7, SOD1, TPRN, WHRN

GO term: inner ear auditory receptor cell differentiation
The process in which a relatively unspecialized inner cell acquires specialized features of an auditory hair cell.
Identifier: GO:0042491
Synonyms: auditory hair cell differentiation
Parent terms: is a hair cell differentiation; is a inner ear receptor cell differentiation
Child terms with annotated genes: auditory receptor cell development (8)
